Phenotype: insulin-like growth factor receptor signaling pathway
Species: Danio rerio
Database: ZFIN single-gene phenotypes, by affected structure or process
Description: The series of molecular signals initiated by a ligand binding to an insulin-like growth factor receptor on the surface of a target cell, and ending with the regulation of a downstream cellular process, e.g. transcription.
Identifier: GO:0048009
Synonyms: IGF receptor signaling pathway; IGF receptor signalling pathway
Parent terms: is a cell surface receptor protein tyrosine kinase signaling pathway
Aspect: biological process

Genes whose perturbation gives this phenotype (1):
- pitpnc1a (phosphatidylinositol transfer protein cytoplasmic 1a): (increased occurrence) pitpnc1a<u506/u506> (AB/TL) ZDB-PUB-180809-7
